Organism: Mus musculus
Source: miEAA, GO Annotations indirect mature

microRNAs (17):
mmu-miR-503-5p mmu-miR-101b-3p mmu-miR-15a-5p mmu-miR-1192 mmu-miR-802-5p mmu-miR-9-5p mmu-miR-344d-3p mmu-miR-410-3p mmu-miR-425-5p mmu-miR-181a-5p mmu-miR-186-5p mmu-miR-34b-5p mmu-miR-344e-3p mmu-miR-101a-3p mmu-miR-144-3p mmu-miR-495-3p mmu-let-7b-5p

microRNA set: regulation of platelet-derived growth factor receptor signaling pathway (GO:0010640)
